Talipes
Homo sapiens, Enrichr library DisGeNET

Set type: genes associated with a disease
Resource: https://www.disgenet.org

Genes (39):
AMMECR1 ARHGAP31 ATR B9D1 B9D2 CC2D2A CD96 CEP290 CRIPT CSPP1 DLL4 DOCK6 EOGT FKBP10 LIFR LMBR1 LMNA MKS1 MYBPC1 MYH3 NALCN NOTCH1 PIEZO2 RBPJ RIPK4
RPGRIP1 RPGRIP1L SC5D SLC26A2 STAC3 TCTN2 TMEM107 TMEM216 TMEM231 TMEM67 TNNI2 TNNT3 TPM2 WDPCP
